Organism: Candidozyma auris
Source: Gene Ontology annotations
Aspect: cellular component
Evidence codes: IEA electronic annotation

Genes annotated directly (1):
- CJI97_000104: located in, IEA

GO term: outer membrane-bounded periplasmic space
The region between the inner (cytoplasmic or plasma) membrane and outer membrane of organisms with two membranes such as Gram negative bacteria. These periplasmic spaces are relatively thick and contain a thin peptidoglycan layer (PGL), also referred to as a thin cell wall.
Identifier: GO:0030288
Synonyms: outer membrane bounded periplasmic space; outer membrane-enclosed periplasmic space
Parent terms: is a periplasmic space; part of cell envelope
